exc_gl_R nucleus
Caenorhabditis elegans, WormBase anatomy annotations

right nucleus of binuclear syncytium excretory glands, fused, send processes to ring,open into excretory duct.

Identifier: WBbt:0004535
Parent terms: is a nucleus; is a Nucleus; part of excretory gland cell

Genes expressed here (1):
- efn-2 (Ephrin RBD domain-containing protein): WBPaper00044067
